# neurotransmitter receptor transport, endosome to postsynaptic membrane (GO:0098887)

Organism: Homo sapiens
Source: miEAA, GO Annotations indirect mature

microRNAs (21):
hsa-miR-449c-3p, hsa-miR-92a-3p, hsa-miR-193b-3p, hsa-miR-320a-3p, hsa-miR-329-3p, hsa-miR-30c-5p, hsa-miR-362-3p, hsa-miR-4672, hsa-miR-877-3p, hsa-miR-484, hsa-miR-766-3p, hsa-miR-466, hsa-miR-3941, hsa-miR-3614-3p, hsa-miR-8485, hsa-miR-186-5p, hsa-miR-335-5p, hsa-miR-296-5p, hsa-miR-26b-5p, hsa-miR-93-3p, hsa-miR-603
